Organism: Rattus norvegicus
Source: Reactome, Enrichment Map gene sets
Note: members projected from human orthologs

Genes (20):
- Glb1l (galactosidase, beta 1-like)
- Glb1l3 (galactosidase, beta 1-like 3)
- Glb1l2 (galactosidase, beta 1-like 2)
- Cspg4 (chondroitin sulfate proteoglycan 4)
- Bgn (biglycan)
- Bcan (brevican)
- Gusb (glucuronidase, beta)
- Arsb (arylsulfatase B)
- Vcan (versican)
- Hyal4 (hyaluronidase 4)
- Hexb (hexosaminidase subunit beta)
- Ncan (neurocan)
- Hyal3 (hyaluronidase 3)
- Idua (alpha-L-iduronidase)
- Cspg5 (chondroitin sulfate proteoglycan 5)
- Dcn (decorin)
- Hyal1 (hyaluronidase 1)
- Glb1 (galactosidase, beta 1)
- Hexa (hexosaminidase subunit alpha)
- Ids (iduronate 2-sulfatase)

Pathway: CS DS degradation
Identifier: 10186029
